Organism: Danio rerio
Source: ZFIN single-gene phenotypes, by affected structure or process
Aspect: zebrafish anatomy

Genes whose perturbation gives this phenotype (1):
- tph2 (tryptophan hydroxylase 2 (tryptophan 5-monooxygenase)): (absent) tph2<ct817/ct817> ZDB-PUB-190701-4

Phenotype: inferior raphe nucleus
Hindbrain nucleus that provides descending innervation to the brainstem and spinal cord.  Early in development the inferior raphe nucleus emits rostrally and caudally directed projections. However, in the adult, the long projections inferior raphe nucleus are restricted to posterior.
Identifier: ZFA:0000366
Synonyms: posterior raphe nucleus
Parent terms: is a hindbrain nucleus; part of raphe nucleus
